Organism: Homo sapiens
Source: Harmonizome dataset GO Biological Process Annotations 2025
Set type: biological process
Association: gene-biological process associations from curated gene annotations
Measurement: association by literature curation

Genes (12):
- ABHD4 (abhydrolase domain containing 4, N-acyl phospholipase B)
- LPCAT3 (lysophosphatidylcholine acyltransferase 3)
- LPCAT4 (lysophosphatidylcholine acyltransferase 4)
- LPGAT1 (lysophosphatidylglycerol acyltransferase 1)
- MBOAT1 (membrane bound glycerophospholipid O-acyltransferase 1)
- MBOAT2 (membrane bound glycerophospholipid O-acyltransferase 2)
- PLA2G2F (phospholipase A2 group IIF)
- PLA2G4B (phospholipase A2 group IVB)
- PLA2G4C (phospholipase A2 group IVC)
- PLAAT2 (phospholipase A and acyltransferase 2)
- PLAAT3 (phospholipase A and acyltransferase 3)
- PLAAT4 (phospholipase A and acyltransferase 4)

Gene set: phosphatidylethanolamine acyl-chain remodeling
Remodeling the acyl chains of phosphatidylethanolamine, through sequential deacylation and re-acylation reactions, to generate phosphatidylethanolamine containing different types of fatty acid acyl chains. (Gene Ontology, GO_0036152)
Link: http://amigo.geneontology.org/amigo/term/GO:0036152
